Gene set: lama1
Species: Danio rerio
Database: FishEnrichr library KEGG 2019
Set type: genes taking part in a curated pathway

Genes (30):
- actb1 (actin, beta 1)
- actb2 (actin, beta 2)
- bcar1 (BCAR1 scaffold protein, Cas family member)
- col1a2 (collagen, type I, alpha 2)
- col9a1b (collagen, type IX, alpha 1b)
- crk (CRK proto-oncogene, adaptor protein)
- dock1 (dedicator of cytokinesis 1)
- fyna (FYN proto-oncogene, Src family tyrosine kinase a)
- fynb (FYN proto-oncogene, Src family tyrosine kinase b)
- ilk (integrin linked kinase)
- itga10 (integrin subunit alpha 10)
- itgb3b (integrin subunit beta 3b)
- lamb2 (laminin subunit beta 2)
- lamb4 (laminin subunit beta 4)
- lamc1 (laminin subunit gamma 1)
- lamc3 (laminin subunit gamma 3)
- met (MET proto-oncogene, receptor tyrosine kinase)
- mylk2 (myosin light chain kinase 2)
- mylk3 (myosin light chain kinase 3)
- mylpfa (myosin light chain, phosphorylatable, fast skeletal muscle a)
- mylpfb (myosin light chain, phosphorylatable, fast skeletal muscle b)
- pik3r2 (phosphoinositide-3-kinase, regulatory subunit 2 (beta))
- pik3r3b (phosphoinositide-3-kinase, regulatory subunit 3b (gamma))
- pxna (paxillin a)
- pxnb (paxillin b)
- rac1a (Rac family small GTPase 1a)
- rac1b (Rac family small GTPase 1b)
- rac1l (Rac family small GTPase 1, like)
- rock1 (Rho-associated, coiled-coil containing protein kinase 1)
- vwf (von Willebrand factor)
